Term: ICD10:F3
Species: Homo sapiens
Database: DISEASES (Jensen lab), knowledge channel; confidence from 1 to 5

Genes annotated directly: confidence 5, MedlinePlus (7):
BMAL1, CLOCK, CRY2, HTR2A, NPAS2, OPN4, PER2
